Disease: Hepatitis, Toxic
Species: Homo sapiens
Database: DisGeNET, all sources
UMLS: C0019193
Class: Injury or Poisoning

Score 0.3 or more (404):
CA3, ABCB1, NAT2, ACTB, ACTN4, ADAM8, AGT, AHR, ALB, ALDH9A1, ALDOB, AMBP, ANXA2, ANXA6, APOA1, APOE, APOH, ARG1, ARNT, BAX, BDH1, BDKRB2, BLVRB, BTD, SERPING1,
C3, CANX, CAT, SERPINA6, CDC25B, CDS1, CHRM3, CKB, CLU, ABCC2, COL3A1, CP, CPS1, CRP, CSF3, CTNNB1, CTSE, CYP1A2, CYP2A6, CYP2B6, CYP2C19, CYP2C9, CYP2E1, CYP3A4, CYP8B1,
DBT, DDB1, GADD45A, DHFR, DLAT, DSC2, E2F1, ECHS1, EIF4EBP2, CELA1, ENO1, EPHX1, ERN1, F3, ACSL1, FASN, FGA, FLT1, FMO3, NR5A2, GC, GDI1, GCLC, GCLM, GOT1,
GPD1, GRK4, GPT, CXCL1, GSN, GSR, GSTA4, GSTM1, GSTM2, GSTM3, GSTM4, GSTP1, GSTT1, HADHA, CFH, HLA-A, HLA-B, HLA-DQB1, HLA-DRB1, HMGB1, HMOX1, HPD, HPX, HRH2, HSPA5,
IFNA2, IFNG, IGF1, IL1A, IL1B, IL4, IL6, IL11, IL17A, IL18, CXCL10, IRAK1, ITPR1, JUND, KNG1, KRT8, KRT18, LBP, LCN2, LGALS3, FADS1, LTF, MAT1A, DNAJB9, MDH1,
ME1, MAP3K5, MMP2, MMP9, ABCC1, MST1, MST1R, MTHFR, NDUFS3, NFE2L2, NME2, NOTCH1, PNP, OGDH, P4HB, PAH, PC, PCOLCE, PCYT1A, PDK4, PGM1, PLAT, PLG, PLS3, POLG,
POLR2G, PON1, PPARA, MED1, PRKCD, PRKDC, PTGS2, PYGL, PZP, RASA1, RBP1, S100A11, CCL2, SHC1, SLPI, SOD1, SOD2, SOD3, SORD, SORL1, SPP1, SRP72, SULT1E1, SULT2B1, SUOX,
TALDO1, TBXA2R, TF, NR2F2, TGFBR1, TLR5, TNF, CCT3, TTR, COL14A1, VEGFA, VIM, VWF, TUBA1A, IL1R2, REEP5, USP5, ACOX3, TAGLN2, NR0B2, PEX11A, GGH, NR1I2, WASL, SELENBP1,
F2RL3, RGN, AIFM1, FCMR, LRAT, NREP, ADIPOQ, SLC22A8, FADS2, GSTO1, ATG5, GDA, EDEM1, PUM1, PAN2, XYLB, NR1I3, NR1H4, ABI1, NR1H3, ACTR3, AASS, BPNT1, TUBB4B, CAP1,
PDLIM5, PNRC1, IMMT, RIPK3, PARK7, CCT5, GANAB, BRD4, PANX1, HACL1, SLC13A4, HAVCR1, EIF2AK1, ERLEC1, CFAP20, NOX4, IL22, TMED7, LAP3, HAO2, ATP6V1D, DHRS7, SPIN2A, UGT1A9, OCIAD1,
TMEM38B, ECHDC1, DNAJC12, MCCC1, COQ9, SENP2, TCTN1, UBA5, UNC93B1, MAP1LC3B, SESN2, SLC10A7, TMEM164, TMEM117, DGAT2, ATOH8, CADPS2, SNX18, RDH13, SGF29, SLC25A29, MTPN, CCDC80, NFXL1, ALDH1L2,
PPTC7, ZDHHC23, PTF1A, H19, MALAT1, MIRLET7B, MIRLET7C, MIRLET7D, MIRLET7G, MIRLET7I, MIR100, MIR107, MIR10A, MIR10B, MIR1-1, MIR122, MIR125B1, MIR125B2, MIR130A, MIR130B, MIR132, MIR141, MIR142, MIR143, MIR148A,
MIR149, MIR150, MIR152, MIR17, MIR18A, MIR181C, MIR188, MIR191, MIR192, MIR193A, MIR194-1, MIR19A, MIR200C, MIR21, MIR210, MIR217, MIR218-1, MIR22, MIR221, MIR222, MIR23A, MIR23B, MIR27B, MIR29B2, MIR29C,
MIR301A, MIR30A, MIR30B, MIR320A, MIR34A, MIR34C, MIR93, MIR99A, SULT1C3, MIR328, MIR335, MIR337, MIR338, MIR342, MIR345, MIR367, MIR361, MIR378A, MIR423, MIR362, MIR452, MIR410, MIR193B, MIR497, MIR499A,
MIR503, MIR505, MIR483, MIR484, MIR455, MIR33B, MIR421, MIR532, MIR574, MIR589, MIR592, MIR625, MIR627, MIR629, MIR651, MIR660, CCR2, MIR766, MIR744, MIR877, MIR885, MIR1468, MIR1246, MIR1247, MIR1249,
MIR1307, MIR1306, MIR1285-1, MIR1291, MIR1260A, MIR1304, MIR1290, MIR1303, MIR764, MIR378C, MIR1260B, MIR3615, MIR4448, MIR4507, MIR151B, MIR4516, MIR378I, MIR3591, MIR4492, MIR1343, MIR5588, MIR5196, MIR6815, MIR6852, MIR7704,
MIR4433B, MIR7977, MIR1273H, MIR6741

Score 0.1 to 0.3 (8):
LTB4R CYP2A7 FTL HBA2 HPRT1 KITLG OAS1 OR51E2
